# tracheal stenosis

Organism: Xenopus laevis
Source: Alliance of Genome Resources disease annotations
Evidence codes: IEA electronic annotation

A pathological narrowing of the TRACHEA.

Associated genes (2):
- tgfb1.S (transforming growth factor beta 1 S homeolog): implicated via orthology, IEA based on TGFB1 (Hsa)
- tgfb1.L (transforming growth factor beta 1 L homeolog): implicated via orthology, IEA based on TGFB1 (Hsa)

Further genes annotated to more specific terms (2):
- mims1.L (mitochondrial inner membrane scaffold 1 L homeolog)
- mims1.S (mitochondrial inner membrane scaffold 1 S homeolog)

Identifier: DOID:3227
Synonyms: stenosis of trachea; Tracheal Stenoses
Parent terms: is a tracheal disease
Child terms with annotated genes: spondyloepimetaphyseal dysplasia with tracheal stenosis and ectodermal dysplasia (2)
